GO term: antigen processing and presentation, exogenous lipid antigen via MHC class Ib
Species: Sus scrofa
Database: Gene Ontology annotations
Description: The process in which an antigen-presenting cell expresses lipid antigen of exogenous origin in association with an MHC class Ib protein complex on its cell surface. Class Ib here refers to non-classical class I molecules, such as those of the CD1 family.
Identifier: GO:0048007
Synonyms: antigen presentation, exogenous peptide antigen; exogenous lipid antigen processing and presentation via MHC class Ib
Parent terms: is a antigen processing and presentation of exogenous antigen; is a antigen processing and presentation of lipid antigen via MHC class Ib
Aspect: biological process
Evidence codes: IBA biological aspect of ancestor

Genes annotated directly: involved in, IBA (4):
- CD1.1 (CD1 antigen)
- CD1E (CD1e molecule)
- CD1D (CD1d molecule)
- CD1B
